Organism: Homo sapiens
Source: Harmonizome dataset Tabula Sapiens Gene-Cell Associations
Set type: cell type
Association: gene-cell type associations by differential expression of gene across cell types
Measurement: gene expression by RNA-seq

Genes (100):
NEUROG3 HES6 HEPACAM2 BTBD17 GHRL INSM1 TFF3 KIF19 PAX4 CABP7 CLCA1 DLL1 REG4 REP15 ST6GALNAC1 RFX6 CHRNA5 CELF3 FCGBP REM2 ATOH1 NEURL1 RAB26 ANO7 FOXA3
SYP GALNT8 RIMBP2 NKX2-2 SYT13 CA8 CCL24 SMIM33 LRRC74B TOX SLC18A1 PTGDR2 SLC29A4 NEUROD1 CDKN1C CBFA2T2 DMPK ABCA4 TPSG1 ITLN2 CHGA CACNA1A NEUROD2 GNG4 CAPN9
MUC2 RASA4 HPCAL1 ANXA13 CABLES2 LGALS4 CNDP1 EGR4 KCNB2 CNPY1 RAB15 ERLN CHST5 ITLN1 BCAS1 RPRML CA9 EGR3 VGF IGFBPL1 DYRK4 VWA5B2 TMEM61 MEX3A BAIAP2L2
SACK1E ENO3 ONECUT2 TPM1 GMDS POPDC2 GADD45G CACNA2D2 NREP MMP11 PEBP4 MYH7B SLC12A8 HBA2 FAM222A MYOM1 ZG16B EHHADH RAP1GAP2 TMEM38A NPW CADPS KLK1 KHK AMY2B

Set: Small_Intestine-goblet cell
goblet cell from small intestine associated with CL_0000160 (Tabula Sapiens)
